GO term: Okazaki fragment processing involved in mitotic DNA replication
Species: Nakaseomyces glabratus CBS 138
Database: Gene Ontology annotations
Description: Any DNA replication, Okazaki fragment processing that is involved in mitotic cell cycle DNA replication.
Identifier: GO:1903461
Synonyms: DNA replication, Okazaki fragment processing involved in DNA replication involved in S phase involved in mitotic cell cycle; DNA replication, Okazaki fragment processing involved in DNA replication involved in S-phase involved in mitotic cell cycle; DNA replication, Okazaki fragment processing involved in mitotic nuclear cell cycle DNA replication
Parent terms: is a DNA replication, Okazaki fragment processing; is a mitotic cell cycle process; part of mitotic DNA replication
Aspect: biological process
Evidence codes: IEA electronic annotation

Genes annotated directly (3):
- CAGL0D04862g: acts upstream of or within, IEA
- CAGL0I02222g: acts upstream of or within, IEA
- CAGL0I03410g: acts upstream of or within, IEA
